microRNA set: p53 signaling pathway
Species: Gallus gallus
Database: miEAA, KEGG mature

microRNAs (4):
gga-miR-103-3p gga-miR-16-5p gga-miR-2131-5p gga-miR-221-3p
